protein serine/threonine/tyrosine kinase activity
Saccharomyces cerevisiae S288C, Gene Ontology annotations

Catalysis of the reactions: ATP + a protein serine = ADP + protein serine phosphate; ATP + a protein threonine = ADP + protein threonine phosphate; and ATP + a protein tyrosine = ADP + protein tyrosine phosphate.

Identifier: GO:0004712
Synonyms: dual-specificity kinase activity; dual-specificity protein kinase
Parent terms: is a protein kinase activity
Child terms with annotated genes: MAP kinase kinase activity (5)
Aspect: molecular function
Evidence codes: IBA biological aspect of ancestor; IDA direct assay; IEA electronic annotation; IMP mutant phenotype

Genes annotated directly (7):
- KNS1 (serine/threonine protein kinase KNS1): enables, IEA
- MCK1 (serine/threonine/tyrosine protein kinase MCK1): enables, IDA PMID:8407952; IEA; IBA
- MPS1 (serine/threonine/tyrosine protein kinase MPS1): enables, IMP PMID:15668173; IDA PMID:7737118; IEA; IBA
- MRK1 (putative serine/threonine protein kinase MRK1): enables, IBA
- RAD53 (serine/threonine/tyrosine protein kinase RAD53): enables, IDA PMID:30377154; IDA PMID:8355715; IEA
- RIM11 (serine/threonine protein kinase RIM11): enables, IBA
- YAK1 (serine/threonine protein kinase YAK1): enables, IEA

Further genes annotated to more specific terms (4):
MKK2, PBS2, MKK1, STE7
